LAMP2
Homo sapiens, Harmonizome dataset Pathway Commons Protein-Protein Interactions

lysosomal-associated membrane protein 2. The protein encoded by this gene is a member of a family of membrane glycoproteins. This glycoprotein provides selectins with carbohydrate ligands. It may play a role in tumor cell metastasis. It may also function in the protection, maintenance, and adhesion of the lysosome. Alternative splicing of this gene results in multiple transcript variants encoding distinct proteins. [provided by RefSeq, Jul 2008] (NCBI Entrez Gene Database, 3920)

Link: http://www.ncbi.nlm.nih.gov/gene/3920
Set type: interacting protein
Association: protein-protein associations from low-throughput or high-throughput protein-protein interaction data
Measurement: association by data aggregation

Genes (667):
WDFY3, SH3GL2, CASK, DYNLRB1, SEPTIN10, GOSR1, AP3S1, CDC42, VPS51, PACSIN2, RAP2B, GLMP, ERGIC2, RAB3GAP2, TRAPPC3, KLC4, LAMTOR1, DYNC1LI1, SNX5, TGFBRAP1, NEK6, LSG1, STX18, ATP6V0A2, COLGALT1,
OSBPL3, PIK3R1, LYN, ECE1, AGK, PTK2B, ARFGEF1, TM9SF1, STX3, SLCO3A1, ICAM2, ARL2, SEC31A, RPS6KA4, STX5, RRAS, EEF1AKMT3, BAIAP2, CSNK2A2, DCTN2, COG5, GGH, NCSTN, PLBD1, PODXL2,
FBN1, RAB20, SNX9, LANCL1, IRF9, PACC1, RAB5A, MITD1, ATP6V1A, ELAVL1, SPC25, VASP, MAPK13, ZWILCH, CDK1, SNX2, HEXA, VRK1, SRP14, EMC1, PLEK2, RPS6KA1, SNX3, SEPTIN7, TUBG1,
CD47, NUDC, VPS33B, PLA2G4A, ANXA6, VTI1B, CPLX1, MAP2K2, DTNBP1, RSU1, HTT, TPP1, RFC1, MAD2L1, CD63, URGCP, VPS25, TXLNA, RIC8A, STAT1, TAGLN2, UNC93B1, ARL6IP1, SLC12A2, GUSB,
FNBP1L, AP3M1, MAP2K4, ARL5A, ITGB1, RHOG, MPZL2, DIAPH1, NAPA, KLC2, ARAF, ITGA5, ZFPL1, NF2, EMP1, SYPL1, PPP1CA, PRKAA1, TFRC, COPE, GPRC5A, CDK11A, CD59, MAPKAPK2, RPS6KA3,
AP2M1, MVP, SFT2D2, RAB35, EGFR, ERBB3, USP9X, ARL15, HP1BP3, EXOC6, GADD45GIP1, VPS37B, TMEM181, SNCA, RHOA, COPB2, P3H1, TUBB, GNAQ, CD276, TSPAN3, EXOC7, GOLIM4, MAP2K3, FIG4,
ERGIC1, CTSA, SDF4, PCYOX1, MAP1S, UCHL1, SOD1, SH3GLB2, MOB1B, MCM2, CHMP1A, ABI1, RB1, BLOC1S4, FOLR1, PTPN6, FERMT1, CHMP2B, PPP2R2A, NEU1, NPTN, SMAD2, DDX21, SCARB2, PIGT,
SPPL2A, FAP, NOMO1, APEH, WLS, VAMP7, PDCD4, RAC1, OSBPL8, ARHGAP17, VAPB, ATP6V1C2, TSG101, SNAP23, KIF11, ERBIN, EXOC2, RHOT2, TUBGCP2, SCFD2, EXOC8, RABL2A, VPS52, CSNK1D, DNAJC5,
CHEK1, BIN1, PLOD2, CD40, HIF1A, DSG1, SYK, RHOF, GNB1, CHMP3, SIAE, CHMP4B, DOCK1, ARHGAP1, KIF5B, PLA2G15, SLC36A4, PRKAB1, SEL1L, ARHGEF10L, PTPN9, SEC61G, RAB18, SCYL1, HLA-B,
DPP7, PIGR, RBX1, EHD4, CHP1, HAX1, STARD7, HIP1, TRAPPC5, APPL2, SUN2, TUBA1B, MVB12A, STAT5A, STAT3, BNIP1, SAFB, RAB25, FKBP10, CLN5, RANGAP1, CLDND1, CDK5, SNX8, ATP6V1C1,
XPOT, AP2A2, COPB1, GOSR2, PSAP, REPS1, TAOK1, HOOK1, HNRNPU, NF1, ECSIT, ITGAV, COL5A1, SNX7, RUFY1, DNM1L, SSR1, PMF1, ARHGEF26, BCAP31, GOPC, RAB1A, ASAH1, GNS, CLTA,
VTA1, WDFY1, ACAP2, TBC1D17, CKAP5, BTN2A1, PCTP, PIK3R4, IST1, NUP210, TPBG, ADGRE5, VAMP8, ANAPC7, PHLDA2, CD44, MYO3B, PDS5B, TBC1D1, ARF6, EXOC3, SF3B3, TBC1D4, HGSNAT, XPO7,
ARHGAP18, WASHC5, RANBP1, HGS, NAAA, TAP1, TMX3, RRAS2, VPS45, LRBA, CLU, DYNC1I2, HIP1R, AP3D1, RNF13, APMAP, RAB43, NKIRAS2, ATP6V0A1, ARL8B, LIN7C, NPC1, HOOK2, ACSF2, CD36,
STAT5B, S100A11, STX8, KNTC1, PRKAR2A, RAP1A, POFUT4, GTPBP1, KLC1, MDM2, CDIPT, PLEKHF2, MTOR, SMC1A, FKBP9, ERO1A, PLOD1, SMAD4, MOSPD2, ARCN1, MYO6, GOLT1B, SLC7A1, STOML2, RINT1,
CHMP1B, SEC22B, SNX4, NEK9, HSPA13, SNX27, DNAJC13, SGK3, GDI2, TMOD3, ATR, HSPA8, RHOT1, EPB41L2, RAB9A, FGD3, SH3BP1, BLOC1S2, STX7, TBC1D15, TXNDC15, VPS35, FTH1, PRKDC, GAPVD1,
RAB22A, ATP6V1G1, SLC9A7, ATP6V1H, PLOD3, PRKAG1, GOLPH3L, EXOC1, ACP2, GM2A, COPZ1, ATG3, SEC61B, JAK1, ITPK1, WASH2P, PPM1B, MCM7, ATP6V1B2, NAGLU, EXOC4, RAB7A, ADRM1, TLN1, SCAMP3,
CDC42BPG, ADNP, MYO1D, TUBB4A, PIGS, MYO1B, RAB8A, USO1, TNF, STXBP3, GNA11, SNX12, ROCK1, SHD, DGKQ, DOP1B, SEPTIN8, STX4, PLPP2, RAB1B, KHDRBS1, LAMC1, ARHGAP8, NSF, BLOC1S1,
PSEN1, SEPTIN9, SCAMP1, TRIM28, MAPK8, PIAS4, SNF8, YIF1A, A2M, SNX15, BTD, COG4, SNX14, SMC4, PRPF19, TNK1, ZW10, ATP1B3, CLCN7, SNX13, AP3B1, ADRB2, P4HA1, OXSR1, PTPRJ,
VPS29, GALC, LAMA5, RPTOR, ITGA3, CHMP6, TMEM192, PTK2, ANXA9, LAMTOR3, PDZD8, SCAMP2, DNASE2, STK39, STAM, PITPNA, PPT1, PLIN3, HAUS3, OSBPL11, ILK, SERPINA3, GOLGA7, STX12, MAPK3,
NPM1, SEPTIN2, NCAPG, FLOT1, SIGMAR1, AP2A1, LEMD3, TMED1, PCNA, VPS16, ANKFY1, ATP6V0C, CDC42SE2, GBA1, SGSH, NEDD1, PHLDA3, SMC3, BANF1, MAPK14, CISD2, P4HTM, VPS18, EYS, ATP6V1E1,
SNTB2, CDC42BPB, THOC6, MARCKS, ATP6AP1, MON2, BCAS2, ARAP3, RAP1GDS1, TBC1D10B, SELENBP1, ADGRL4, VPS39, DUSP3, PGAM5, TSC1, CAB39, GOLPH3, EXOC5, SNX17, RMND1, LNPEP, RAB5B, ERLIN2, MYOF,
GSK3B, STK38, EXPH5, RIN1, EPHB2, STT3A, TAOK3, RAB21, AP4M1, CD9, SETD3, SLC29A1, HAUS1, ARHGEF2, SCAMP4, RRAGB, CTSD, EMP3, L1CAM, ATP6V1B1, ARHGEF1, EHD1, NRAS, TREML2, GBF1,
CUX1, SLC46A1, SH2D3A, SNX1, SLC30A9, IGF2R, ARFRP1, PICK1, SLC35F6, PXK, BSG, SLC43A3, RBBP4, VPS26A, WASHC4, CRTAP, STOM, SLC15A4, RALB, NIBAN2, ABCC4, YKT6, CALM1, FGD4, RALA,
PTP4A1, SUB1, ELMO3, SEC61A1, PLXNB2, CD109, FLII, SUMF1, CLASP2, PPP2R1B, TELO2, PLEKHA1, NAPG, STX17, RPS6KA5, LAMP1, DYNC1LI2, PTPN1, CIB1, STAT6, RAB2A, MAN2B1, GRTP1, XPO4, ATP6V1D,
STT3B, MPZL1, VAC14, CDC23, IL13RA2, VPS33A, PRNP, SH3GLB1, TSPEAR, SLC3A2, SNX6, PKP4, SNAPIN, PDS5A, TTI1, COG3, STXBP2, LRRK2, IMPDH1, SLC11A2, TNFAIP8, TTC19, VPS11, VPS37C, UBC,
PITPNM1, TRAPPC4, RHEB, CHMP5, RAB13, SNRPA1, STEAP3, ABR, TBC1D9B, USE1, SEPTIN11, M6PR, DYNLL1, VAMP3, SKP1, VPS36, ARFGEF2, DOCK5, VAPA, TACSTD2, TJP2, CLPTM1, EPB41L5, SYNJ2BP, HYOU1,
CLPB, TMEM87A, SCARB1, TAP2, NCEH1, OSBP, LGALS3BP, AP1S1, SNAP29, MAPK1, SACM1L, SERPINA1, EPRS1, CALR, GAA, VPS28, AP2B1
